Organism: Homo sapiens
Source: Enrichr library BioPlex 2017
Set type: proteins that physically interact with the named protein or belong to its complex
Resource: http://bioplex.hms.harvard.edu/

Genes (14):
PSMB3, PSMC4, PSMC3, CCDC74B, PSMB9, PSMC1, PSMD5, PSMB1, ADRM1, UCHL5, CCDC92, PSMD12, PSMC5, PSMD7

Gene list: PSMD1
